LINC02121
Homo sapiens, Enrichr library lncHUB lncRNA Co-Expression

Set type: genes whose expression correlates most with the named gene across public RNA-seq samples
Resource: https://amp.pharm.mssm.edu/lnchub/

Genes (100):
ABHD14A-ACY1 ACADM ACOT11 ACY1 ADGRF3 AGMAT AIF1L ALDH6A1 AQP2 ARHGAP24 ARMH4 ATP1B1 ATP5F1A AXDND1 BHMT BICDL1 BKGD BSND CALB1 CASR CDH16 CDKL1 CGNL1 CLCN5 CLCNKA
CLCNKB CLDN19 COBLL1 CRYL1 CTXN3 CYFIP2 CYS1 DEFB1 DNAJC11 DUSP9 EGF EMCN EMX1 ESRRB ESRRG FAM151A FECH FXYD2 FXYD4 FXYD6-FXYD2 GATM GPAT3 HOGA1 HOXD8 HSD11B2
KCNJ1 KIAA1191 KL KLK1 KNG1 MCCD1 MFAP3L MIOX MPC1 NPHS1 NPHS2 OGDHL OVCH2 PAQR5 PCK1 PDE1A PEPD PLCL1 PPP1R1A PRKN PRR35 PTGER3 PTH1R RANBP3L RNF212B
SCNN1G SGPP1 SIM1 SLC12A1 SLC12A3 SLC13A3 SLC16A12 SLC22A13 SLC22A8 SLC34A1 SLC34A3 SLC36A2 SLC5A12 SLC60A1 SLC7A13 SUCLG1 TMEM174 TMEM207 TMEM52B TMEM72 TSPAN33 UMOD USP2 UXS1 XPNPEP2
